Compound: dinoprost
Species: Homo sapiens
Database: DSigDB
Evidence: PubChem bioassay activity

Targets (1):
- ESR1 (estrogen receptor 1): Potency 29.8493 uM
